Gene list: BL5026 (CHD3)
Species: Homo sapiens
Database: Harmonizome dataset NURSA Protein Complexes
Set type: protein complex
Association: protein-protein complex associations by identification of protein in complex recovered using IP-MS
Measurement: protein complex by immuno-precipitation followed by mass spectrometry

Genes (160):
ABCA1, ACTG1, ACTL6A, ADNP, AGAP3, ANLN, ATRX, B3GLCT, BAZ1B, BLM, C4B, CBX3, CCAR2, CCT2, CCT4, CDC5L, CDK2AP1, CDT1, CHD3, CHD4, CHD5, CNOT1, CUX1, DAXX, DCD,
DDB1, DDX17, DDX21, DDX39A, DDX3X, DDX52, DLST, DSP, EEF1A1, EEF1A2, EEF1G, EHMT1, EHMT2, EIF4A3, ENO1, ERCC6, FAM161A, FAT1, FTH1, FUBP1, GAPDH, GATAD2A, GATAD2B, GOLGA4, GTF2I,
GTF3C2, GTF3C5, H1-3, H2AC7, H2BC10, H4C1, HCFC1, HDAC1, HDAC2, HNRNPH2, HNRNPK, HNRNPU, HSP90AB1, HSPA1B, HSPA1L, HSPA2, HSPA5, HSPA6, HSPA8, HSPB1, IL2RB, KHNYN, KIF14, KIF23, LAS1L,
LMNA, LONP2, MATR3, MBD2, MBD3, MECOM, MSL3, MTA1, MTA2, MTA3, MUC5B, MYO9A, NFIA, NPM1, NUMA1, PBRM1, PCBP1, PCBP2, PGBD3, PKM, PRMT5, PRPF40A, PTBP1, PUF60, RACGAP1,
RBBP4, RBBP7, RBM39, RBM43, RFC1, RFC2, RFC3, RFC4, RIF1, RPL10A, RPL7, RPL8, RPLP0, RPRD2, RPS14, RPS2, RPS27A, RPS3, RPS3A, RPS4Y1, RPS8, RSBN1L, RUVBL2, SCAF11, SFPQ,
SMARCA1, SMARCA4, SMARCC2, SMDT1, SNX33, SQSTM1, TCOF1, TJP2, TOP1, TOP2A, TOP2B, TRAK2, TRIP13, TRMT13, TTK, TUBA1B, TUBA1C, TUBA3E, TUBB, TUBB2A, TUBB4B, TUBB6, TUBB7P, U2AF1, U2AF2,
WIZ, YBX1, ZBTB24, ZBTB43, ZC3H18, ZEB1, ZHX1, ZMYND8, ZNF148, ZNF208
